Organism: Homo sapiens
Source: Enrichr library PFOCR Pathways 2023
Set type: genes read from a pathway figure of a published paper
Resource: https://pfocr.wikipathways.org/

Genes (11):
ICAM1, IL17RA, IL17RC, JAK2, LTBR, RELA, SOCS1, SOCS3, STAT3, TNF, TRAF6

Set: PMC6506535 F4
Study: PMC6506535
